KYSE-50
Homo sapiens, Harmonizome dataset COSMIC Cell Line Gene Mutation Profiles

cell line derived from -666 (Catalogue of Somatic Mutations In Cancer)

Set type: cell line
Association: gene-cell line associations by mutation of gene in cell line
Measurement: gene mutation by data aggregation

Genes (710):
A2ML1, AADACL2, ABCA2, ABCA3, ABCB4, ABCC11, ABCF3, ABHD13, ABI3BP, ABLIM3, ABRA, ACACA, ACKR3, ACOT11, ACOX2, ACP4, ACSM3, ACTN1, ACTR1B, ADAM17, ADAM19, ADAMTS4, ADAMTS9, ADARB2, ADCK5,
ADCY4, ADCY9, ADGRG4, ADGRV1, ADH5, ADORA2A-AS1, ADORA3, ADRA1A, AGMO, AGRN, AHCYL2, AHNAK, AKAP5, AKAP6, AKAP8, AKAP8L, AKR1A1, ALDH1A2, ALK, ALOX15B, AMDHD2, AMFR, ANK1, ANKFY1, ANKRD17,
ANKRD20A20P, ANKRD24, ANKRD30A, ANKRD31, ANKRD34A, ANKRD52, ANKRD6, ANKRD62, ANKS6, ANKZF1, ANP32D, ANXA11, ANXA2, AP4E1, APBA2, APOBEC3F, ARHGAP42, ARNT, ASPHD1, ASXL3, ATP13A4, ATP2C1, ATRN, ATXN2L, ATXN7L1,
AZGP1, BACE2, BAP1, BCAS1, BCL2L11, BCLAF1, BDP1, BGLAP, BIRC6, BLTP2, BLZF1, BMS1, BRCA1, BUB1, C1QTNF1, C6, C9, CACNA1B, CACNA1I, CACNA2D2, CACNA2D3, CADPS, CALCR, CAMTA1, CAPN1,
CAPN11, CAPN9, CAPS2, CAPZA3, CARD11, CARM1, CBLN4, CCDC141, CCNO, CCR5, CCT8L2, CD226, CDC42BPA, CDH18, CDH4, CDH7, CDK13, CEP128, CEP131, CEP162, CFAP46, CFAP70, CHD4, CHD5, CIMIP4,
CLCA4, CLDN1, CLEC12A, CLINT1, CLIP3, CLK2, CLOCK, CMYA5, CNTNAP5, COG4, COL20A1, COL22A1, COL28A1, COL2A1, COL5A3, CPNE7, CPXM2, CRISPLD2, CRYZ, CSF3R, CSMD3, CTNNA1, CTNNA3, CTTNBP2NL, CWC25,
CYFIP2, CYLD, CYP11A1, CYP1A1, CYP4X1, DAAM2, DAB2, DAGLA, DAO, DAZAP2, DCAF12L2, DCHS2, DENND2C, DHX35, DIO3, DISP1, DKK1, DLG2, DMBX1, DMD, DNAAF5, DNAH1, DNAH11, DNAH17, DNAH3,
DNAH6, DNAI2, DNAJC13, DND1, DOP1A, DRC10, DSC3, DSG4, DSTYK, DTHD1, DTWD2, DUXA, DYRK4, DYSF, ECPAS, ECT2, EDAR, EFCAB8, EFR3B, EIF3A, EIF4G3, EIPR1, ELAC2, EMC2, EMILIN3,
ENOX1, EP400, EPB41L1, EPHA10, EPRS1, ERCC3, ESYT3, EXOC3L2, EXOSC9, EYS, F11, FABP1, FAM185A, FAM47C, FANCA, FANCM, FASN, FASTKD5, FAT3, FBXO21, FCSK, FDXR, FER1L6, FGB, FGD5,
FGF5, FGFR2, FKBP1C, FLACC1, FLG, FNDC1, FOXD4, FOXJ3, FSHR, FSIP1, FUZ, FXYD1, GABRG1, GAPVD1, GARS1, GBF1, GC, GCNA, GDPD5, GEM, GEMIN5, GLI3, GLT6D1, GNAO1, GPHRA,
GPN3, GPR179, GPR4, GPR50, GRAMD2A, GRM7, GTF2H1, GYS2, H2AC11, HACL2, HCN4, HDAC7, HECTD3, HELT, HELZ2, HERC1, HFM1, HIPK1, HK3, HKDC1, HM13, HORMAD1, HRNR, HSBP1, HTR1E,
HYCC1, ICAM5, IDS, IFT70B, IGSF3, IL12RB1, IL1RAPL2, INTS6L, IQGAP1, IQGAP2, IQGAP3, IRAG2, ISL2, ISM2, ITGA3, ITGB6, ITPKB, ITPRID2, ITSN1, ITSN2, JMJD1C, KAT14, KCNC2, KCNJ16, KCNT2,
KCTD19, KIAA0232, KIAA0586, KIF14, KIF16B, KIF22, KLF8, KLHL22, KLK3, KLKB1, KMT2C, KNL1, KRABD5, KRAS, KRT36, KRT77, KRTAP16-1, KRTAP4-8, KRTAP9-1, KRTAP9-9, L1CAM, L3MBTL3, LACRT, LAMA1, LARS1,
LCA5, LCE1A, LCLAT1, LHX5, LIFR, LIMCH1, LIN54, LIPG, LMF1, LPO, LPP, LRBA, LRCH4, LRP1, LRP1B, LRP2, LRRC14, LRRC15, LRRC3B, LRRC57, LRRTM4, LSM14B, LSR, LYPD3, LYSMD4,
LZTS3, MAGI2, MAN1A1, MAP1A, MAP2, MATR3, MB21D2, MBLAC2, MC5R, MED12, MEIS1, MEIS3, MGAM, MGST3, MMP1, MMP8, MOCS1, MS4A7, MSL2, MTERF3, MTPAP, MUC16, MUC17, MUC4, MUSK,
MYH1, MYNN, MYO7A, MYO7B, MYOCD, MYOG, MYOZ2, NAA35, NALCN, NAXD, NBPF3, NDUFAF1, NECTIN1, NEIL2, NEK5, NEURL1, NFIX, NFRKB, NIPSNAP2, NLRP9, NME7, NMUR2, NPHP4, NPHS1, NPNT,
NRG2, NT5C2, NTN3, NUP188, NUP210, NUP85, NUSAP1, NYNRIN, OBSCN, OLFM1, OR2C1, OR2L13, OR2T33, OR51G2, OR52N4, OR52W1, OR5H14, OR8S1, ORC1, OTOGL, OTOP3, OTUD4P1, OXR1, PABPC4, PAK3,
PALM3, PARP4, PATJ, PCDH15, PCDH20, PCDHA1, PCDHA10, PCDHA11, PCDHA12, PCDHA13, PCDHA2, PCDHA3, PCDHA4, PCDHA5, PCDHA6, PCDHA7, PCDHA8, PCDHA9, PCDHAC1, PCDHAC2, PCDHB18P, PCDHGA11, PCNX2, PDE3B, PDE4DIP,
PDIA3, PDILT, PEDS1-UBE2V1, PEX1, PGLYRP2, PGR, PHACTR2, PIGB, PIGF, PIK3C2B, PIK3CA, PITPNM1, PKHD1L1, PKIB, PKNOX1, PKP4, PLA2G4F, PLB1, PLCB1, PLD1, PLEC, PLEKHG1, PLEKHH2, PLEKHS1, PLIN2,
PNLDC1, PNP, POLG, POLN, PPFIA4, PPIH, PPP1R7, PRAMEF10, PRAMEF4, PRC1, PRKAA2, PRMT5, PROKR1, PRR12, PRRC2B, PSG5, PSMA2, PSMD14, PSTPIP2, PTCH1, PTK6, PTPRD, PTPRF, PTPRH, PXDN,
RAB8A, RAG2, RALGAPA2, RANGRF, RASGEF1A, RASSF4, RBBP6, RBM20, RC3H2, RCBTB1, RECQL4, REV1, RHOA, RIMS2, RNF216, RNF25, ROBO4, RP1, RPAP1, RPRD1A, RPS26, RTP1, RYR3, SACK1H, SALL2,
SCN8A, SCP2, SDF4, SEC24B, SEC24C, SEMA6C, SENP5, SEPTIN14, SERINC4, SERPINA1, SERPINF1, SF3B2, SF3B3, SH3BP4, SH3BP5, SHANK2, SHOX2, SHPK, SI, SIGLEC1, SIGLEC11, SIPA1L2, SIRAL2, SKOR1, SLC27A3,
SLC4A2, SLC6A4, SLC7A11, SLCO4C1, SLIT1, SMARCAD1, SMC3, SNAP91, SNRPN, SORBS2, SPATA6, SPEG, SPPL2A, SPSB3, SPTBN2, SPTLC3, SRCAP, SRRM2, SSH2, ST6GALNAC1, ST6GALNAC6, ST8SIA4, STAB2, STON1, STON1-GTF2A1L,
STRADA, STXBP2, STXBP4, SUCLG1, SV2C, SYT11, SYTL2, TACC2, TAF2, TAGAP, TBC1D4, TCEAL4, TCHH, TCHHL1, TEAD1, TECTA, TENM2, TEP1, TET1, TEX15, TFR2, TGFB1I1, THRAP3, THSD7A, TIPE3,
TJAP1, TLE1, TLE6, TMEM144, TMEM168, TMEM182, TMPRSS3, TMPRSS9, TNKS, TNNI2, TNR, TOM1, TP53, TP53BP1, TPRKB, TRAF1, TRAF6, TRAK1, TRAPPC8, TRDMT1, TRIM17, TRIML1, TRMT61B, TRPS1, TRRAP,
TSC22D1, TSGA10, TTLL9, TTN, TUBA1C, TUBA3E, TUBB3, TUBB4B, TYROBP, TYSND1, UBE2D2, UBE2V1, UBE3B, UBR3, UNC13C, UNC5B, UNC79, UNC93B6, USP10, USP13, USP24, USP26, UTP4, VANGL1, VIM,
VN1R2, VPS37A, VSTM4, VWDE, WARS2, WASHC5, WDFY4, WDR19, WDR87, WNK4, XIRP2, XPNPEP3, XRCC3, XXYLT1, YEATS2, YJU2B, ZBTB16, ZBTB17, ZBTB38, ZC3H14, ZC3H4, ZFAT, ZFHX3, ZFHX4, ZFYVE19,
ZFYVE26, ZFYVE9, ZIM3, ZMYND12, ZMYND8, ZNF101, ZNF239, ZNF257, ZNF273, ZNF285, ZNF382, ZNF398, ZNF430, ZNF433, ZNF470, ZNF534, ZNF536, ZNF544, ZNF549, ZNF570, ZNF585A, ZNF600, ZNF606, ZNF688, ZNF732,
ZNF736, ZNF768, ZNF83, ZNF860, ZNF91, ZP2, ZRANB1, ZSCAN4, ZSWIM4, ZXDA
